# positive regulation of synoviocyte proliferation

Organism: Homo sapiens
Source: Gene Ontology annotations
Aspect: biological process
Evidence codes: IBA biological aspect of ancestor; IDA direct assay; IEA electronic annotation; IMP mutant phenotype

Any process that activates or increases the frequency, rate or extent of synoviocyte proliferation.

Genes annotated directly (4):
- BTK (Bruton tyrosine kinase): involved in, IEA
- NEAT1 (nuclear paraspeckle assembly transcript 1): acts upstream of, IMP PMID:28379604
- SAAL1 (serum amyloid A like 1): acts upstream of or within, IMP PMID:22127701 | involved in, IBA
- TNF (tumor necrosis factor): acts upstream of or within, IDA PMID:31124343

Identifier: GO:1901647
Synonyms: up regulation of synoviocyte proliferation; up-regulation of synoviocyte proliferation; upregulation of synoviocyte proliferation
Parent terms: is a positive regulation of epithelial cell proliferation; is a regulation of synoviocyte proliferation
Regulates: positively regulates synoviocyte proliferation
